ATP13A3
Homo sapiens, miEAA, miRTarBase mature

microRNAs (40):
- hsa-miR-195-5p
- hsa-miR-5009-3p
- hsa-miR-548c-3p
- hsa-miR-182-5p
- hsa-miR-551b-5p
- hsa-miR-340-5p
- hsa-miR-5692a
- hsa-miR-1276
- hsa-miR-4282
- hsa-miR-545-3p
- hsa-miR-103a-3p
- hsa-miR-16-5p
- hsa-miR-133a-3p
- hsa-miR-590-3p
- hsa-miR-4311
- hsa-miR-583
- hsa-miR-15b-5p
- hsa-miR-455-5p
- hsa-miR-589-5p
- hsa-miR-98-5p
- hsa-miR-5586-3p
- hsa-miR-146a-5p
- hsa-miR-133b
- hsa-miR-4666a-3p
- hsa-miR-5047
- hsa-miR-142-5p
- hsa-miR-5002-5p
- hsa-miR-15a-5p
- hsa-miR-34a-3p
- hsa-miR-107
- hsa-miR-122-5p
- hsa-miR-6516-5p
- hsa-miR-3163
- hsa-miR-7156-3p
- hsa-miR-3617-3p
- hsa-miR-150-5p
- hsa-miR-1301-3p
- hsa-miR-146b-5p
- hsa-miR-7153-5p
- hsa-miR-5590-3p
